pteridine-containing compound metabolic process
Nakaseomyces glabratus CBS 138, Gene Ontology annotations

The chemical reactions and pathways involving any compound containing pteridine (pyrazino(2,3-dipyrimidine)), e.g. pteroic acid, xanthopterin and folic acid.

Identifier: GO:0042558
Synonyms: pteridine and derivative metabolic process; pteridine and derivative metabolism; pteridine-containing compound metabolism
Parent terms: is a metabolic process
Child terms with annotated genes: folic acid-containing compound metabolic process (6); pteridine-containing compound biosynthetic process (7); tetrahydrobiopterin metabolic process (1)
Aspect: biological process
Evidence codes: IEA electronic annotation

Genes annotated directly (1):
- CAGL0J07920g: acts upstream of or within, IEA

Further genes annotated to more specific terms (6):
- CAGL0F08503g
- CAGL0K00913g
- CAGL0K03201g
- MET7 (tetrahydrofolate synthase)
- SHM1 (glycine hydroxymethyltransferase SHM1)
- SHM2 (glycine hydroxymethyltransferase SHM2)
